Organism: Mus musculus
Source: miEAA, miRTarBase mature

microRNAs (1):
- mmu-miR-19b-3p

microRNA set: Slc35b4
